Organism: Homo sapiens
Source: ChEA3, ARCHS4 co-expression library
Content: the 300 genes whose expression follows the factor's most closely across public RNA-seq samples

Co-expressed genes (300):
UNCX, MAP6, NHLH1, ISLR2, CNIH2, KIF5C, LHX2, KLHL35, SCRT1, PHF21B, GPC2, ELAVL3, MAP1B, LHX1, FEZF1, ELAVL4, INA, TUBA1A, RPS15AP38, STMN2, EOMES, BARHL2, PTH2, FNDC5, TUBB2B,
MEX3A, DCC, DDAH2, DMRTA2, CTXN1, CELF5, GDAP1L1, TCAF1, RSPO3, TMEM200B, APC2, DPYSL3, NKAIN1, IGF2BP2, DPYSL4, RND2, PPIG, TRH, CDKN1C, STMN4, EFS, GNG8, H3-3A, SVBP, EBF3,
LINGO1, SLCO4A1, INSM1, NEFM, LEMD1, TAGLN3, ZFHX4, MPP3, SSBP3, ELFN1, GDF11, PCBP4, SYT5, MSANTD3-TMEFF1, CELF3, SBK1, DPYSL5, BASP1, CNTN2, CHST8, NPIPA3, STMN3, HNRNPA1P40, FAM171A2, ASIC1,
RPL17P25, NACAD, ZNF48, GPM6A, GPR153, TUBB3, TPSG1, ZFHX2, AUTS2, GTF2IP1, UCHL1, EMX2, NKAIN4, TBR1, LENG9, GNG3, INSM2, RSBN1, ZNF618, CRMP1, TMEM200C, SINHCAFP3, NDN, H3P6, ANO8,
SOX12, STAG2, DTX3, BRSK2, SERF1B, ROBO3, KLHDC8B, MAGED4B, FZD3, DRAXIN, NOVA1, IGLON5, NAV1, TMSB15A, PRRG3, KIAA0408, MAB21L3, MORN4, CECR2, RPS15AP11, TTC3, REEP2, ZIC4, MIDN, CCDC112,
DEFB104A, TAC3, NIPSNAP1, MATCAP1, SCRT2, DALRD3, GAL3ST4, RGMB, TMEM169, NAT14, SLIT1, SMARCA4, FBLL1, MYT1, NHLH2, RCOR2, SOX11, ZIC1, CNGB1, UBE2E3, DYNLT2B, CABP7, TMEM121B, NME7, PAGR1,
CAMK2N2, CARMIL3, ZSCAN1, ST8SIA2, RPL37A, ATCAY, GAP43, COX7C, HES6, GDI1, CACNG7, GJD2, CACNB3, NPM1P40, CASTOR3P, GREB1L, DEFB104B, LRRIQ1, TENM4, LRRC55, RPL17P37, RPL36AP43, NREP, ZSCAN18, CELSR3,
NEDD8, SANBR, PURG, TUBAP2, CNTNAP2, TTC9B, MARCKSL1, GAREM2, ZNF738, ZNF579, ANKRD13B, SPINK9, GPR173, CCDC184, KHDRBS3, PLPPR3, ZNF608, PGM5P2, BEGAIN, ZNF428, NDUFB8, IGSF21, ZIC5, HTATSF1P1, SORCS2,
MDK, FEZF2, TRAPPC13P1, EBF2, CNTFR, CUTA, SALL2, GDPD1, TSPAN11, CHRNA4, ENO2, PCGF2, NOVA2, ARVCF, GNAS, CPNE9, MLLT11, NCAM1, REC8, IL17RD, ATAT1, TSPAN18, AGPAT4, PPP1R1A, LCMT2,
DRC5, ARK2C, SREK1IP1, RPL36AP39, POU2F2, PRR36, DENND6B, SEPTIN3, CCNI, RPS29, RPL13, BTBD17, NLGN2, DACH1, MDGA1, UBL5, POU3F3, SEZ6L2, RUFY3, DNER, PPDPF, MTCL3, BTBD7P1, RPL26, CCDC74A,
GNAZ, CCDC177, IRGQ, RPAIN, EPHB2, TEKT2, EFNA3, TMEM163, H3P36, NSG1, MINDY2, HSD11B1L, OAZ2, RGMA, ZC3H8, H3C9P, ARMCX7P, CENPV, SHC2, NFASC, CHD7, ZNF302, DYNC1I2, MARK4, UBE2V1P9,
CBX1, MTCO2P2, INAFM1, TCEAL7, RBP1, RPS19, WNT7B, BEX1, HSPA4, RNF122, TMEM35A, KIF21B, TUBB2A, PRKCG, GALNT8, GRIK5, RBFOX2, ST18, CRB2, SAT2, KCNH8, LUC7L, BEX2, NALF1, RPSAP48

Transcription factor: LHX5 (LIM homeobox 5)
